# hong

Organism: Homo sapiens
Source: Harmonizome dataset GeneRIF Biological Term Annotations
Set type: biological term
Association: gene-biological term associations from literature-supported statements describing functions of genes
Measurement: association by literature curation

Genes (42):
- F5 (coagulation factor V)
- LTA (lymphotoxin alpha)
- EDA2R (ectodysplasin A2 receptor)
- ADIPOQ (adiponectin, C1Q and collagen domain containing)
- MAN1A1 (mannosidase alpha class 1A member 1)
- SCN2A (sodium voltage-gated channel alpha subunit 2)
- APOA4 (apolipoprotein A4)
- BRCA1 (BRCA1 DNA repair associated)
- APOC3 (apolipoprotein C3)
- PROC (protein C, inactivator of coagulation factors Va and VIIIa)
- CRP (C-reactive protein)
- GSTT1 (glutathione S-transferase theta 1)
- HLA-B (major histocompatibility complex, class I, B)
- BRCA2 (BRCA2 DNA repair associated)
- TLR4 (toll like receptor 4)
- C5 (complement C5)
- EDA (ectodysplasin A)
- IL12B (interleukin 12B)
- ERBB2 (erb-b2 receptor tyrosine kinase 2)
- BANK1 (B cell scaffold protein with ankyrin repeats 1)
- F11R (F11 receptor)
- SCN3A (sodium voltage-gated channel alpha subunit 3)
- CD209 (CD209 molecule)
- MAN1B1 (mannosidase alpha class 1B member 1)
- SOD2 (superoxide dismutase 2)
- ATP2C1 (ATPase secretory pathway Ca2+ transporting 1)
- MTHFR (methylenetetrahydrofolate reductase)
- APOA5 (apolipoprotein A5)
- ELF1 (E74 like ETS transcription factor 1)
- FCGR3A (Fc gamma receptor IIIa)
- TNFSF4 (TNF superfamily member 4)
- ALPL (alkaline phosphatase, biomineralization associated)
- TYK2 (tyrosine kinase 2)
- SCN1A (sodium voltage-gated channel alpha subunit 1)
- FGB (fibrinogen beta chain)
- APOA1 (apolipoprotein A1)
- JAK2 (Janus kinase 2)
- SERPINA1 (serpin family A member 1)
- MAN1C1 (mannosidase alpha class 1C member 1)
- CYP27A1 (cytochrome P450 family 27 subfamily A member 1)
- PXK (PX domain containing serine/threonine kinase like)
- NAT2 (N-acetyltransferase 2)
